Organism: Homo sapiens
Source: Enrichr library lncHUB lncRNA Co-Expression
Set type: genes whose expression correlates most with the named gene across public RNA-seq samples
Resource: https://amp.pharm.mssm.edu/lnchub/

Genes (100):
CD72, NR5A1, ANXA5, ZNF275, HSPE1, CYB5B, C9orf43, SPSB3, SH3BP5, CYB5D2, SCT, TMEM120A, FDXR, ZNF226, PARK7, ZNF143, UBXN6, CYP21A2, ACTMAP, CBLN3, C2CD2, ZNF641, TMEM266, SLC8B1, SIGLEC11,
PPP2R2D, ANKRD31, TUBB4A, WHRN, ST8SIA5, LAMC3, BANP, SMS, CLRN1, MRPL40, HSF2, SKP2, ING2, OR6B1, STAR, HSPE1-MOB4, GNPTG, KCNJ5-AS1, C5orf67, MC2R, FDX1, SDR39U1, FOXD4L3, UNKL, MRPL23,
MRPL57, PHPT1, INSR, ASMT, PLA2G2D, PJVK, TRAPPC2L, SOAT1, SLC4A3, ZNF404, EID2, MSMO1, SLC26A11, C19orf47, ABCF3, TNXB, ALKAL2, FITM1, FOXD4L6, RWDD4, SRY, MTFR1L, PHKA2, FOXD4L1, SHOC1,
ZBTB1, MED10, FOXD4, ZAR1L, RPP40, DAB2, REV1, ACYP1, KCNK3, OR5M8, ALDH3A2, ASB4, AMDHD2, CNBD2, SIRT4, ARMC12, ACTRT1, EID2B, COX7A1, USP35, SIAH2, TRPC5OS, PLBD2, IFITM10, CEMP1

Gene set: LINC00604
